# lung saccule development

Organism: Rattus norvegicus
Source: Gene Ontology annotations
Aspect: biological process
Evidence codes: IEA electronic annotation; ISO sequence orthology

The biological process whose specific outcome is the progression of a lung saccule from an initial condition to its mature state. The lung saccule is the primitive gas exchange portion of the lung composed of type I and type II cells.

Genes annotated directly (1):
- Fgf10 (fibroblast growth factor 10): involved in, IEA; ISO

Genes annotated directly: acts upstream of or within, ISO (7):
- Asxl1 (ASXL transcriptional regulator 1)
- Creb1 (cAMP responsive element binding protein 1)
- Gata6 (GATA binding protein 6)
- Ltbp3 (latent transforming growth factor beta binding protein 3)
- Nkx2-1 (NK2 homeobox 1)
- Ptges3 (prostaglandin E synthase 3)
- Tnrc6c (trinucleotide repeat containing adaptor 6C)

Further genes annotated to more specific terms (5):
- Fgfr3 (fibroblast growth factor receptor 3)
- Fgfr4 (fibroblast growth factor receptor 4)
- Fosl2 (FOS like 2, AP-1 transcription factor subunit)
- Foxa1 (forkhead box A1)
- Stra6 (signaling receptor and transporter of retinol STRA6)

Identifier: GO:0060430
Parent terms: is a animal gross anatomical part developmental process; part of lung alveolus development
Child terms with annotated genes: alveolar primary septum development (1); alveolar secondary septum development (4)
